Organism: Drosophila melanogaster
Source: TFLink, small-scale evidence

Targets (1):
- gsb (gooseberry): DNase I footprinting,inferred by curator [ORegAnno,REDfly]; PMID 7906390, 26578589, 20965965

Transcription factor: gsb-n (gooseberry-neuro)
